Gene list: tbid
Species: Homo sapiens
Database: Harmonizome dataset GeneRIF Biological Term Annotations
Set type: biological term
Association: gene-biological term associations from literature-supported statements describing functions of genes
Measurement: association by literature curation

Genes (16):
- BAK1 (BCL2 antagonist/killer 1)
- BAX (BCL2 associated X, apoptosis regulator)
- BBC3 (BCL2 binding component 3)
- BCL2A1 (BCL2 related protein A1)
- BCL2L1 (BCL2 like 1)
- BCL2L11 (BCL2 like 11)
- BID (BH3 interacting domain death agonist)
- CPT1A (carnitine palmitoyltransferase 1A)
- CTSB (cathepsin B)
- GNLY (granulysin)
- MCL1 (MCL1 apoptosis regulator, BCL2 family member)
- MTCH2 (mitochondrial carrier 2)
- PLSCR3 (phospholipid scramblase 3)
- PRKCD (protein kinase C delta)
- PUS10 (pseudouridine synthase 10)
- YWHAQ (tyrosine 3-monooxygenase/tryptophan 5-monooxygenase activation protein theta)
